# dihydropyrimidinase activity

Organism: Dictyostelium discoideum
Source: Gene Ontology annotations
Aspect: molecular function
Evidence codes: IBA biological aspect of ancestor; IDA direct assay; IEA electronic annotation

Catalysis of the reaction: 5,6-dihydrouracil + H2O = 3-ureidopropionate.

Genes annotated directly (1):
- pyd2 (pyrimidine hydrase): enables, IDA PMID:12626710; IEA; IBA

Identifier: GO:0004157
Parent terms: is a hydrolase activity, acting on carbon-nitrogen (but not peptide) bonds, in cyclic amides
